Organism: Homo sapiens
Source: miEAA, TransmiR Tissues precursor

microRNAs (1632):
hsa-let-7a-1 hsa-let-7a-2 hsa-let-7a-3 hsa-let-7b hsa-let-7c hsa-let-7d hsa-let-7e hsa-let-7f-1 hsa-let-7f-2 hsa-let-7g hsa-let-7i hsa-mir-1-1 hsa-mir-1-2 hsa-mir-100 hsa-mir-101-1 hsa-mir-101-2 hsa-mir-10226 hsa-mir-10392 hsa-mir-10393 hsa-mir-10394 hsa-mir-10395 hsa-mir-10396a hsa-mir-10397 hsa-mir-10398 hsa-mir-10399
hsa-mir-103a-1 hsa-mir-103a-2 hsa-mir-10400 hsa-mir-105-1 hsa-mir-105-2 hsa-mir-10522 hsa-mir-10523 hsa-mir-10525 hsa-mir-10526 hsa-mir-10527 hsa-mir-106a hsa-mir-106b hsa-mir-107 hsa-mir-10a hsa-mir-11181 hsa-mir-11399 hsa-mir-11401 hsa-mir-1178 hsa-mir-1179 hsa-mir-1180 hsa-mir-1181 hsa-mir-1182 hsa-mir-1183 hsa-mir-1184-1 hsa-mir-1184-2
hsa-mir-1184-3 hsa-mir-1185-1 hsa-mir-1185-2 hsa-mir-1199 hsa-mir-1200 hsa-mir-1203 hsa-mir-1204 hsa-mir-1205 hsa-mir-1206 hsa-mir-1207 hsa-mir-1208 hsa-mir-12114 hsa-mir-12115 hsa-mir-12116 hsa-mir-12117 hsa-mir-12118 hsa-mir-12119 hsa-mir-12121 hsa-mir-12122 hsa-mir-12123 hsa-mir-12124 hsa-mir-12125 hsa-mir-12126 hsa-mir-12127 hsa-mir-12128
hsa-mir-12129 hsa-mir-12130 hsa-mir-12132 hsa-mir-12133 hsa-mir-12135 hsa-mir-12136 hsa-mir-122 hsa-mir-1224 hsa-mir-1225 hsa-mir-1226 hsa-mir-1227 hsa-mir-1228 hsa-mir-1229 hsa-mir-1231 hsa-mir-1233-1 hsa-mir-1233-2 hsa-mir-1234 hsa-mir-1236 hsa-mir-1237 hsa-mir-1238 hsa-mir-124-1 hsa-mir-124-2 hsa-mir-124-3 hsa-mir-1243 hsa-mir-1244-1
hsa-mir-1244-2 hsa-mir-1245a hsa-mir-1245b hsa-mir-1247 hsa-mir-1248 hsa-mir-1249 hsa-mir-1250 hsa-mir-1251 hsa-mir-1252 hsa-mir-1253 hsa-mir-1255a hsa-mir-1255b-2 hsa-mir-1256 hsa-mir-1257 hsa-mir-1258 hsa-mir-125a hsa-mir-125b-1 hsa-mir-125b-2 hsa-mir-126 hsa-mir-1260a hsa-mir-1260b hsa-mir-1261 hsa-mir-1262 hsa-mir-1264 hsa-mir-1265
hsa-mir-1266 hsa-mir-1267 hsa-mir-1268a hsa-mir-1268b hsa-mir-1269a hsa-mir-1269b hsa-mir-1270 hsa-mir-1271 hsa-mir-1272 hsa-mir-1273c hsa-mir-1273h hsa-mir-1275 hsa-mir-1276 hsa-mir-1277 hsa-mir-1278 hsa-mir-128-1 hsa-mir-128-2 hsa-mir-1281 hsa-mir-1282 hsa-mir-1284 hsa-mir-1285-1 hsa-mir-1285-2 hsa-mir-1286 hsa-mir-1287 hsa-mir-1288
hsa-mir-1289-1 hsa-mir-1289-2 hsa-mir-129-1 hsa-mir-129-2 hsa-mir-1290 hsa-mir-1291 hsa-mir-1292 hsa-mir-1293 hsa-mir-1294 hsa-mir-1296 hsa-mir-1297 hsa-mir-1298 hsa-mir-1301 hsa-mir-1302-1 hsa-mir-1302-10 hsa-mir-1302-11 hsa-mir-1302-2 hsa-mir-1302-3 hsa-mir-1302-4 hsa-mir-1302-5 hsa-mir-1302-6 hsa-mir-1302-7 hsa-mir-1302-8 hsa-mir-1302-9 hsa-mir-1303
hsa-mir-1304 hsa-mir-1306 hsa-mir-1307 hsa-mir-130a hsa-mir-130b hsa-mir-132 hsa-mir-1322 hsa-mir-1323 hsa-mir-1324 hsa-mir-133a-1 hsa-mir-133a-2 hsa-mir-133b hsa-mir-1343 hsa-mir-135a-2 hsa-mir-135b hsa-mir-137 hsa-mir-138-1 hsa-mir-139 hsa-mir-140 hsa-mir-141 hsa-mir-142 hsa-mir-143 hsa-mir-144 hsa-mir-145 hsa-mir-1469
hsa-mir-146a hsa-mir-146b hsa-mir-1470 hsa-mir-147b hsa-mir-148a hsa-mir-148b hsa-mir-149 hsa-mir-150 hsa-mir-151a hsa-mir-151b hsa-mir-152 hsa-mir-153-1 hsa-mir-153-2 hsa-mir-1537 hsa-mir-1538 hsa-mir-1539 hsa-mir-154 hsa-mir-155 hsa-mir-1587 hsa-mir-15a hsa-mir-15b hsa-mir-16-1 hsa-mir-16-2 hsa-mir-17 hsa-mir-181a-1
hsa-mir-181a-2 hsa-mir-181b-1 hsa-mir-181b-2 hsa-mir-181c hsa-mir-181d hsa-mir-182 hsa-mir-1825 hsa-mir-183 hsa-mir-184 hsa-mir-1843 hsa-mir-185 hsa-mir-186 hsa-mir-187 hsa-mir-188 hsa-mir-18a hsa-mir-18b hsa-mir-1908 hsa-mir-1909 hsa-mir-190a hsa-mir-190b hsa-mir-191 hsa-mir-1910 hsa-mir-1911 hsa-mir-1912 hsa-mir-1913
hsa-mir-1914 hsa-mir-1915 hsa-mir-192 hsa-mir-193a hsa-mir-193b hsa-mir-194-2 hsa-mir-195 hsa-mir-196a-1 hsa-mir-196a-2 hsa-mir-196b hsa-mir-197 hsa-mir-1972-1 hsa-mir-1972-2 hsa-mir-1976 hsa-mir-198 hsa-mir-199a-1 hsa-mir-199a-2 hsa-mir-199b hsa-mir-19a hsa-mir-19b-1 hsa-mir-19b-2 hsa-mir-200a hsa-mir-200b hsa-mir-200c hsa-mir-202
hsa-mir-203a hsa-mir-203b hsa-mir-205 hsa-mir-2052 hsa-mir-206 hsa-mir-208a hsa-mir-208b hsa-mir-20a hsa-mir-20b hsa-mir-21 hsa-mir-210 hsa-mir-211 hsa-mir-2110 hsa-mir-2114 hsa-mir-2115 hsa-mir-2116 hsa-mir-2117 hsa-mir-212 hsa-mir-214 hsa-mir-216a hsa-mir-216b hsa-mir-217 hsa-mir-218-1 hsa-mir-218-2 hsa-mir-219a-1
hsa-mir-219b hsa-mir-22 hsa-mir-221 hsa-mir-222 hsa-mir-224 hsa-mir-2276 hsa-mir-2277 hsa-mir-2278 hsa-mir-2355 hsa-mir-2392 hsa-mir-23a hsa-mir-23b hsa-mir-23c hsa-mir-24-1 hsa-mir-24-2 hsa-mir-2467 hsa-mir-25 hsa-mir-2681 hsa-mir-2682 hsa-mir-26a-1 hsa-mir-26a-2 hsa-mir-26b hsa-mir-27a hsa-mir-27b hsa-mir-28
hsa-mir-2861 hsa-mir-2909 hsa-mir-296 hsa-mir-298 hsa-mir-29a hsa-mir-29b-1 hsa-mir-29b-2 hsa-mir-29c hsa-mir-300 hsa-mir-301a hsa-mir-301b hsa-mir-302a hsa-mir-302b hsa-mir-302c hsa-mir-302d hsa-mir-3064 hsa-mir-3065 hsa-mir-3074 hsa-mir-3085 hsa-mir-30a hsa-mir-30b hsa-mir-30c-1 hsa-mir-30c-2 hsa-mir-30d hsa-mir-30e
hsa-mir-31 hsa-mir-3115 hsa-mir-3116-1 hsa-mir-3116-2 hsa-mir-3117 hsa-mir-3119-1 hsa-mir-3119-2 hsa-mir-3120 hsa-mir-3121 hsa-mir-3122 hsa-mir-3124 hsa-mir-3125 hsa-mir-3126 hsa-mir-3127 hsa-mir-3128 hsa-mir-3129 hsa-mir-3130-1 hsa-mir-3130-2 hsa-mir-3131 hsa-mir-3132 hsa-mir-3133 hsa-mir-3134 hsa-mir-3135a hsa-mir-3135b hsa-mir-3136
hsa-mir-3137 hsa-mir-3138 hsa-mir-3139 hsa-mir-3140 hsa-mir-3141 hsa-mir-3142 hsa-mir-3143 hsa-mir-3145 hsa-mir-3146 hsa-mir-3147 hsa-mir-3148 hsa-mir-3150a hsa-mir-3150b hsa-mir-3151 hsa-mir-3153 hsa-mir-3154 hsa-mir-3155a hsa-mir-3155b hsa-mir-3156-1 hsa-mir-3156-2 hsa-mir-3156-3 hsa-mir-3157 hsa-mir-3158-1 hsa-mir-3158-2 hsa-mir-3159
hsa-mir-3160-1 hsa-mir-3160-2 hsa-mir-3161 hsa-mir-3162 hsa-mir-3163 hsa-mir-3164 hsa-mir-3165 hsa-mir-3166 hsa-mir-3167 hsa-mir-3168 hsa-mir-3170 hsa-mir-3171 hsa-mir-3173 hsa-mir-3174 hsa-mir-3175 hsa-mir-3176 hsa-mir-3177 hsa-mir-3178 hsa-mir-3179-1 hsa-mir-3179-2 hsa-mir-3179-3 hsa-mir-3179-4 hsa-mir-3180-1 hsa-mir-3180-2 hsa-mir-3180-3
hsa-mir-3180-4 hsa-mir-3180-5 hsa-mir-3181 hsa-mir-3182 hsa-mir-3183 hsa-mir-3184 hsa-mir-3185 hsa-mir-3187 hsa-mir-3188 hsa-mir-3189 hsa-mir-3190 hsa-mir-3191 hsa-mir-3192 hsa-mir-3193 hsa-mir-3194 hsa-mir-3195 hsa-mir-3196 hsa-mir-3197 hsa-mir-3198-1 hsa-mir-3198-2 hsa-mir-3199-1 hsa-mir-3199-2 hsa-mir-32 hsa-mir-3200 hsa-mir-3201
hsa-mir-3202-1 hsa-mir-3202-2 hsa-mir-320a hsa-mir-320b-1 hsa-mir-320b-2 hsa-mir-320c-1 hsa-mir-320c-2 hsa-mir-320e hsa-mir-324 hsa-mir-325 hsa-mir-326 hsa-mir-328 hsa-mir-330 hsa-mir-331 hsa-mir-335 hsa-mir-337 hsa-mir-338 hsa-mir-339 hsa-mir-33a hsa-mir-33b hsa-mir-340 hsa-mir-342 hsa-mir-345 hsa-mir-346 hsa-mir-34a
hsa-mir-34b hsa-mir-34c hsa-mir-3529 hsa-mir-3605 hsa-mir-3609 hsa-mir-361 hsa-mir-3610 hsa-mir-3611 hsa-mir-3613 hsa-mir-3614 hsa-mir-3615 hsa-mir-3616 hsa-mir-3618 hsa-mir-3619 hsa-mir-362 hsa-mir-3620 hsa-mir-3621 hsa-mir-3622a hsa-mir-3622b hsa-mir-363 hsa-mir-3646 hsa-mir-3648-2 hsa-mir-3649 hsa-mir-3650 hsa-mir-3651
hsa-mir-3652 hsa-mir-3654 hsa-mir-3655 hsa-mir-3657 hsa-mir-3658 hsa-mir-3659 hsa-mir-365a hsa-mir-365b hsa-mir-3660 hsa-mir-3661 hsa-mir-3662 hsa-mir-3663 hsa-mir-3664 hsa-mir-3665 hsa-mir-3666 hsa-mir-3667 hsa-mir-3668 hsa-mir-367 hsa-mir-3670-1 hsa-mir-3670-2 hsa-mir-3670-3 hsa-mir-3671 hsa-mir-3674 hsa-mir-3675 hsa-mir-3677
hsa-mir-3678 hsa-mir-3679 hsa-mir-3680-1 hsa-mir-3680-2 hsa-mir-3681 hsa-mir-3684 hsa-mir-3686 hsa-mir-3688-1 hsa-mir-3688-2 hsa-mir-3689a hsa-mir-3689b hsa-mir-3689c hsa-mir-3689d-1 hsa-mir-3689d-2 hsa-mir-3689e hsa-mir-3689f hsa-mir-369 hsa-mir-3690-1 hsa-mir-3690-2 hsa-mir-3691 hsa-mir-3692 hsa-mir-370 hsa-mir-3714 hsa-mir-374a hsa-mir-374b
hsa-mir-374c hsa-mir-375 hsa-mir-376a-1 hsa-mir-376a-2 hsa-mir-376b hsa-mir-376c hsa-mir-378a hsa-mir-378d-2 hsa-mir-378e hsa-mir-378h hsa-mir-378i hsa-mir-378j hsa-mir-381 hsa-mir-383 hsa-mir-384 hsa-mir-3907 hsa-mir-3908 hsa-mir-3909 hsa-mir-3910-1 hsa-mir-3911 hsa-mir-3912 hsa-mir-3913-1 hsa-mir-3913-2 hsa-mir-3914-2 hsa-mir-3915
hsa-mir-3916 hsa-mir-3917 hsa-mir-3919 hsa-mir-3920 hsa-mir-3921 hsa-mir-3922 hsa-mir-3925 hsa-mir-3926-1 hsa-mir-3926-2 hsa-mir-3927 hsa-mir-3928 hsa-mir-3929 hsa-mir-3934 hsa-mir-3935 hsa-mir-3936 hsa-mir-3937 hsa-mir-3938 hsa-mir-3939 hsa-mir-3940 hsa-mir-3941 hsa-mir-3942 hsa-mir-3943 hsa-mir-3944 hsa-mir-3945 hsa-mir-3960
hsa-mir-3972 hsa-mir-3973 hsa-mir-3978 hsa-mir-409 hsa-mir-410 hsa-mir-412 hsa-mir-421 hsa-mir-422a hsa-mir-423 hsa-mir-424 hsa-mir-425 hsa-mir-4251 hsa-mir-4252 hsa-mir-4253 hsa-mir-4254 hsa-mir-4255 hsa-mir-4256 hsa-mir-4257 hsa-mir-4258 hsa-mir-4259 hsa-mir-4260 hsa-mir-4261 hsa-mir-4263 hsa-mir-4266 hsa-mir-4267
hsa-mir-4268 hsa-mir-4269 hsa-mir-4270 hsa-mir-4274 hsa-mir-4275 hsa-mir-4276 hsa-mir-4277 hsa-mir-4278 hsa-mir-4279 hsa-mir-4280 hsa-mir-4281 hsa-mir-4282 hsa-mir-4284 hsa-mir-4285 hsa-mir-4287 hsa-mir-4289 hsa-mir-429 hsa-mir-4290 hsa-mir-4291 hsa-mir-4292 hsa-mir-4293 hsa-mir-4295 hsa-mir-4296 hsa-mir-4297 hsa-mir-4298
hsa-mir-4299 hsa-mir-4300 hsa-mir-4301 hsa-mir-4302 hsa-mir-4304 hsa-mir-4306 hsa-mir-4307 hsa-mir-4308 hsa-mir-4309 hsa-mir-4310 hsa-mir-4311 hsa-mir-4312 hsa-mir-4313 hsa-mir-4314 hsa-mir-4315-1 hsa-mir-4315-2 hsa-mir-4316 hsa-mir-4319 hsa-mir-4320 hsa-mir-4321 hsa-mir-4322 hsa-mir-4323 hsa-mir-4324 hsa-mir-4325 hsa-mir-4326
hsa-mir-4328 hsa-mir-4329 hsa-mir-4420 hsa-mir-4421 hsa-mir-4422 hsa-mir-4423 hsa-mir-4424 hsa-mir-4425 hsa-mir-4426 hsa-mir-4427 hsa-mir-4428 hsa-mir-4429 hsa-mir-4432 hsa-mir-4433a hsa-mir-4433b hsa-mir-4434 hsa-mir-4435-1 hsa-mir-4435-2 hsa-mir-4436a hsa-mir-4436b-1 hsa-mir-4437 hsa-mir-4438 hsa-mir-4439 hsa-mir-4440 hsa-mir-4441
hsa-mir-4442 hsa-mir-4443 hsa-mir-4444-1 hsa-mir-4444-2 hsa-mir-4446 hsa-mir-4447 hsa-mir-4448 hsa-mir-4449 hsa-mir-4450 hsa-mir-4451 hsa-mir-4452 hsa-mir-4453 hsa-mir-4455 hsa-mir-4457 hsa-mir-4458 hsa-mir-4460 hsa-mir-4463 hsa-mir-4466 hsa-mir-4467 hsa-mir-4469 hsa-mir-4470 hsa-mir-4471 hsa-mir-4472-1 hsa-mir-4472-2 hsa-mir-4473
hsa-mir-4474 hsa-mir-4476 hsa-mir-4477a hsa-mir-4477b hsa-mir-4478 hsa-mir-4479 hsa-mir-448 hsa-mir-4480 hsa-mir-4481 hsa-mir-4482 hsa-mir-4483 hsa-mir-4485 hsa-mir-4486 hsa-mir-4488 hsa-mir-4489 hsa-mir-4491 hsa-mir-4492 hsa-mir-4494 hsa-mir-4495 hsa-mir-4496 hsa-mir-4497 hsa-mir-4498 hsa-mir-4499 hsa-mir-449a hsa-mir-449b
hsa-mir-449c hsa-mir-4500 hsa-mir-4501 hsa-mir-4503 hsa-mir-4504 hsa-mir-4505 hsa-mir-4506 hsa-mir-4507 hsa-mir-4508 hsa-mir-4509-1 hsa-mir-450a-1 hsa-mir-450a-2 hsa-mir-450b hsa-mir-4510 hsa-mir-4511 hsa-mir-4512 hsa-mir-4513 hsa-mir-4514 hsa-mir-4515 hsa-mir-4516 hsa-mir-4517 hsa-mir-4518 hsa-mir-4519 hsa-mir-451a hsa-mir-451b
hsa-mir-452 hsa-mir-4520-1 hsa-mir-4520-2 hsa-mir-4521 hsa-mir-4522 hsa-mir-4523 hsa-mir-4524a hsa-mir-4524b hsa-mir-4525 hsa-mir-4526 hsa-mir-4527 hsa-mir-4528 hsa-mir-4529 hsa-mir-4530 hsa-mir-4531 hsa-mir-4533 hsa-mir-4534 hsa-mir-4535 hsa-mir-4536-1 hsa-mir-4536-2 hsa-mir-4537 hsa-mir-4538 hsa-mir-4539 hsa-mir-454 hsa-mir-4540
hsa-mir-455 hsa-mir-4632 hsa-mir-4633 hsa-mir-4634 hsa-mir-4635 hsa-mir-4637 hsa-mir-4638 hsa-mir-4639 hsa-mir-4640 hsa-mir-4641 hsa-mir-4642 hsa-mir-4643 hsa-mir-4644 hsa-mir-4645 hsa-mir-4646 hsa-mir-4647 hsa-mir-4648 hsa-mir-4649 hsa-mir-4651 hsa-mir-4652 hsa-mir-4653 hsa-mir-4654 hsa-mir-4655 hsa-mir-4656 hsa-mir-4657
hsa-mir-4658 hsa-mir-4659a hsa-mir-4659b hsa-mir-466 hsa-mir-4660 hsa-mir-4661 hsa-mir-4662a hsa-mir-4663 hsa-mir-4664 hsa-mir-4665 hsa-mir-4666a hsa-mir-4666b hsa-mir-4667 hsa-mir-4668 hsa-mir-4669 hsa-mir-4671 hsa-mir-4672 hsa-mir-4673 hsa-mir-4674 hsa-mir-4675 hsa-mir-4676 hsa-mir-4677 hsa-mir-4679-1 hsa-mir-4679-2 hsa-mir-4680
hsa-mir-4681 hsa-mir-4683 hsa-mir-4684 hsa-mir-4685 hsa-mir-4686 hsa-mir-4687 hsa-mir-4688 hsa-mir-4690 hsa-mir-4691 hsa-mir-4692 hsa-mir-4695 hsa-mir-4696 hsa-mir-4698 hsa-mir-4699 hsa-mir-4700 hsa-mir-4701 hsa-mir-4705 hsa-mir-4706 hsa-mir-4707 hsa-mir-4708 hsa-mir-4709 hsa-mir-4710 hsa-mir-4712 hsa-mir-4713 hsa-mir-4714
hsa-mir-4715 hsa-mir-4716 hsa-mir-4718 hsa-mir-4720 hsa-mir-4721 hsa-mir-4722 hsa-mir-4723 hsa-mir-4724 hsa-mir-4725 hsa-mir-4726 hsa-mir-4727 hsa-mir-4728 hsa-mir-4729 hsa-mir-4730 hsa-mir-4731 hsa-mir-4732 hsa-mir-4733 hsa-mir-4734 hsa-mir-4735 hsa-mir-4736 hsa-mir-4737 hsa-mir-4738 hsa-mir-4739 hsa-mir-4740 hsa-mir-4741
hsa-mir-4742 hsa-mir-4743 hsa-mir-4744 hsa-mir-4745 hsa-mir-4746 hsa-mir-4747 hsa-mir-4748 hsa-mir-4749 hsa-mir-4750 hsa-mir-4751 hsa-mir-4753 hsa-mir-4754 hsa-mir-4755 hsa-mir-4756 hsa-mir-4757 hsa-mir-4758 hsa-mir-4760 hsa-mir-4761 hsa-mir-4762 hsa-mir-4763 hsa-mir-4764 hsa-mir-4765 hsa-mir-4766 hsa-mir-4767 hsa-mir-4768
hsa-mir-4769 hsa-mir-4770 hsa-mir-4771-1 hsa-mir-4771-2 hsa-mir-4773-1 hsa-mir-4773-2 hsa-mir-4774 hsa-mir-4775 hsa-mir-4776-1 hsa-mir-4776-2 hsa-mir-4777 hsa-mir-4778 hsa-mir-4779 hsa-mir-4780 hsa-mir-4781 hsa-mir-4782 hsa-mir-4783 hsa-mir-4784 hsa-mir-4785 hsa-mir-4786 hsa-mir-4787 hsa-mir-4789 hsa-mir-4790 hsa-mir-4793 hsa-mir-4794
hsa-mir-4795 hsa-mir-4796 hsa-mir-4797 hsa-mir-4798 hsa-mir-4799 hsa-mir-4800 hsa-mir-4801 hsa-mir-4802 hsa-mir-4803 hsa-mir-4804 hsa-mir-483 hsa-mir-484 hsa-mir-486-1 hsa-mir-486-2 hsa-mir-487a hsa-mir-487b hsa-mir-488 hsa-mir-489 hsa-mir-490 hsa-mir-491 hsa-mir-492 hsa-mir-493 hsa-mir-495 hsa-mir-496 hsa-mir-497
hsa-mir-498 hsa-mir-4999 hsa-mir-499a hsa-mir-5000 hsa-mir-5001 hsa-mir-5002 hsa-mir-5003 hsa-mir-5004 hsa-mir-5006 hsa-mir-5008 hsa-mir-5009 hsa-mir-500a hsa-mir-500b hsa-mir-501 hsa-mir-5010 hsa-mir-502 hsa-mir-503 hsa-mir-504 hsa-mir-5047 hsa-mir-505 hsa-mir-508 hsa-mir-5087 hsa-mir-5088 hsa-mir-5089 hsa-mir-5090
hsa-mir-5091 hsa-mir-5092 hsa-mir-5093 hsa-mir-5094 hsa-mir-511 hsa-mir-513b hsa-mir-513c hsa-mir-514b hsa-mir-517a hsa-mir-5187 hsa-mir-5188 hsa-mir-5189 hsa-mir-518c hsa-mir-5190 hsa-mir-5191 hsa-mir-5192 hsa-mir-5193 hsa-mir-5194 hsa-mir-5196 hsa-mir-5197 hsa-mir-519a-1 hsa-mir-519b hsa-mir-519d hsa-mir-520a hsa-mir-520c
hsa-mir-520e hsa-mir-521-1 hsa-mir-522 hsa-mir-524 hsa-mir-526b hsa-mir-527 hsa-mir-532 hsa-mir-539 hsa-mir-541 hsa-mir-542 hsa-mir-543 hsa-mir-544a hsa-mir-544b hsa-mir-545 hsa-mir-548a-1 hsa-mir-548a-2 hsa-mir-548a-3 hsa-mir-548aa-2 hsa-mir-548ac hsa-mir-548ag-1 hsa-mir-548ag-2 hsa-mir-548ah hsa-mir-548ai hsa-mir-548aj-1 hsa-mir-548ak
hsa-mir-548al hsa-mir-548am hsa-mir-548an hsa-mir-548ao hsa-mir-548ap hsa-mir-548aq hsa-mir-548ar hsa-mir-548as hsa-mir-548at hsa-mir-548au hsa-mir-548av hsa-mir-548aw hsa-mir-548ax hsa-mir-548ay hsa-mir-548b hsa-mir-548bb hsa-mir-548c hsa-mir-548d-1 hsa-mir-548d-2 hsa-mir-548e hsa-mir-548f-1 hsa-mir-548f-2 hsa-mir-548f-3 hsa-mir-548f-5 hsa-mir-548g
hsa-mir-548h-1 hsa-mir-548h-2 hsa-mir-548h-3 hsa-mir-548h-5 hsa-mir-548j hsa-mir-548k hsa-mir-548l hsa-mir-548n hsa-mir-548o hsa-mir-548o-2 hsa-mir-548p hsa-mir-548q hsa-mir-548s hsa-mir-548t hsa-mir-548u hsa-mir-548v hsa-mir-548w hsa-mir-548x hsa-mir-548x-2 hsa-mir-548y hsa-mir-548z hsa-mir-549a hsa-mir-550a-1 hsa-mir-550a-2 hsa-mir-550a-3
hsa-mir-550b-1 hsa-mir-550b-2 hsa-mir-551a hsa-mir-551b hsa-mir-552 hsa-mir-553 hsa-mir-554 hsa-mir-555 hsa-mir-556 hsa-mir-5571 hsa-mir-5572 hsa-mir-5579 hsa-mir-558 hsa-mir-5580 hsa-mir-5581 hsa-mir-5582 hsa-mir-5583-2 hsa-mir-5584 hsa-mir-5585 hsa-mir-5586 hsa-mir-5587 hsa-mir-5588 hsa-mir-559 hsa-mir-5590 hsa-mir-561
hsa-mir-562 hsa-mir-563 hsa-mir-564 hsa-mir-567 hsa-mir-568 hsa-mir-5680 hsa-mir-5681a hsa-mir-5681b hsa-mir-5682 hsa-mir-5683 hsa-mir-5684 hsa-mir-5685 hsa-mir-5687 hsa-mir-5688 hsa-mir-5689 hsa-mir-569 hsa-mir-5690 hsa-mir-5691 hsa-mir-5692b hsa-mir-5692c-2 hsa-mir-5694 hsa-mir-5695 hsa-mir-5696 hsa-mir-5697 hsa-mir-5698
hsa-mir-5699 hsa-mir-570 hsa-mir-5700 hsa-mir-5702 hsa-mir-5703 hsa-mir-5704 hsa-mir-5705 hsa-mir-5706 hsa-mir-5707 hsa-mir-5708 hsa-mir-571 hsa-mir-572 hsa-mir-574 hsa-mir-575 hsa-mir-576 hsa-mir-577 hsa-mir-578 hsa-mir-5787 hsa-mir-579 hsa-mir-580 hsa-mir-581 hsa-mir-582 hsa-mir-583 hsa-mir-584 hsa-mir-585
hsa-mir-586 hsa-mir-587 hsa-mir-588 hsa-mir-589 hsa-mir-590 hsa-mir-591 hsa-mir-592 hsa-mir-593 hsa-mir-595 hsa-mir-596 hsa-mir-597 hsa-mir-598 hsa-mir-600 hsa-mir-601 hsa-mir-602 hsa-mir-603 hsa-mir-604 hsa-mir-605 hsa-mir-606 hsa-mir-6068 hsa-mir-6069 hsa-mir-607 hsa-mir-6070 hsa-mir-6072 hsa-mir-6073
hsa-mir-6075 hsa-mir-6076 hsa-mir-6077 hsa-mir-6079 hsa-mir-608 hsa-mir-6080 hsa-mir-6081 hsa-mir-6082 hsa-mir-6084 hsa-mir-6085 hsa-mir-6089-1 hsa-mir-6089-2 hsa-mir-609 hsa-mir-6090 hsa-mir-611 hsa-mir-612 hsa-mir-6124 hsa-mir-6125 hsa-mir-6126 hsa-mir-6127 hsa-mir-6129 hsa-mir-613 hsa-mir-6132 hsa-mir-6133 hsa-mir-6134
hsa-mir-614 hsa-mir-615 hsa-mir-616 hsa-mir-6165 hsa-mir-617 hsa-mir-618 hsa-mir-619 hsa-mir-620 hsa-mir-621 hsa-mir-622 hsa-mir-623 hsa-mir-624 hsa-mir-625 hsa-mir-626 hsa-mir-627 hsa-mir-628 hsa-mir-629 hsa-mir-630 hsa-mir-632 hsa-mir-633 hsa-mir-634 hsa-mir-635 hsa-mir-636 hsa-mir-637 hsa-mir-638
hsa-mir-639 hsa-mir-640 hsa-mir-641 hsa-mir-642a hsa-mir-642b hsa-mir-643 hsa-mir-644a hsa-mir-645 hsa-mir-646 hsa-mir-647 hsa-mir-648 hsa-mir-649 hsa-mir-6499 hsa-mir-6500 hsa-mir-6501 hsa-mir-6502 hsa-mir-6504 hsa-mir-6505 hsa-mir-6506 hsa-mir-6507 hsa-mir-6508 hsa-mir-6509 hsa-mir-6510 hsa-mir-6511a-1 hsa-mir-6511a-2
hsa-mir-6511a-3 hsa-mir-6511a-4 hsa-mir-6511b-1 hsa-mir-6511b-2 hsa-mir-6512 hsa-mir-6513 hsa-mir-6514 hsa-mir-6515 hsa-mir-6516 hsa-mir-652 hsa-mir-6529 hsa-mir-653 hsa-mir-654 hsa-mir-655 hsa-mir-656 hsa-mir-657 hsa-mir-658 hsa-mir-659 hsa-mir-660 hsa-mir-661 hsa-mir-662 hsa-mir-663a hsa-mir-663b hsa-mir-664a hsa-mir-664b
hsa-mir-665 hsa-mir-670 hsa-mir-671 hsa-mir-6715a hsa-mir-6715b hsa-mir-6716 hsa-mir-6717 hsa-mir-6718 hsa-mir-6719 hsa-mir-6721 hsa-mir-6722 hsa-mir-6726 hsa-mir-6727 hsa-mir-6728 hsa-mir-6729 hsa-mir-6730 hsa-mir-6731 hsa-mir-6732 hsa-mir-6733 hsa-mir-6734 hsa-mir-6735 hsa-mir-6736 hsa-mir-6737 hsa-mir-6738 hsa-mir-6739
hsa-mir-6740 hsa-mir-6741 hsa-mir-6742 hsa-mir-6743 hsa-mir-6744 hsa-mir-6745 hsa-mir-6746 hsa-mir-6747 hsa-mir-6748 hsa-mir-6749 hsa-mir-675 hsa-mir-6750 hsa-mir-6751 hsa-mir-6752 hsa-mir-6753 hsa-mir-6754 hsa-mir-6755 hsa-mir-6756 hsa-mir-6757 hsa-mir-6758 hsa-mir-6759 hsa-mir-676 hsa-mir-6760 hsa-mir-6761 hsa-mir-6762
hsa-mir-6763 hsa-mir-6764 hsa-mir-6765 hsa-mir-6766 hsa-mir-6767 hsa-mir-6768 hsa-mir-6769a hsa-mir-6769b hsa-mir-6770-1 hsa-mir-6770-2 hsa-mir-6770-3 hsa-mir-6771 hsa-mir-6772 hsa-mir-6773 hsa-mir-6774 hsa-mir-6775 hsa-mir-6776 hsa-mir-6777 hsa-mir-6778 hsa-mir-6779 hsa-mir-6780a hsa-mir-6780b hsa-mir-6781 hsa-mir-6782 hsa-mir-6783
hsa-mir-6784 hsa-mir-6785 hsa-mir-6786 hsa-mir-6787 hsa-mir-6788 hsa-mir-6789 hsa-mir-6790 hsa-mir-6791 hsa-mir-6792 hsa-mir-6793 hsa-mir-6794 hsa-mir-6795 hsa-mir-6796 hsa-mir-6797 hsa-mir-6798 hsa-mir-6799 hsa-mir-6800 hsa-mir-6801 hsa-mir-6802 hsa-mir-6803 hsa-mir-6804 hsa-mir-6805 hsa-mir-6806 hsa-mir-6807 hsa-mir-6808
hsa-mir-6809 hsa-mir-6810 hsa-mir-6811 hsa-mir-6812 hsa-mir-6813 hsa-mir-6814 hsa-mir-6815 hsa-mir-6816 hsa-mir-6817 hsa-mir-6818 hsa-mir-6819 hsa-mir-6820 hsa-mir-6821 hsa-mir-6822 hsa-mir-6823 hsa-mir-6824 hsa-mir-6825 hsa-mir-6826 hsa-mir-6827 hsa-mir-6828 hsa-mir-6829 hsa-mir-6830 hsa-mir-6831 hsa-mir-6832 hsa-mir-6833
hsa-mir-6834 hsa-mir-6835 hsa-mir-6836 hsa-mir-6837 hsa-mir-6838 hsa-mir-6839 hsa-mir-6840 hsa-mir-6841 hsa-mir-6842 hsa-mir-6843 hsa-mir-6844 hsa-mir-6845 hsa-mir-6846 hsa-mir-6847 hsa-mir-6848 hsa-mir-6849 hsa-mir-6850 hsa-mir-6851 hsa-mir-6852 hsa-mir-6853 hsa-mir-6854 hsa-mir-6855 hsa-mir-6856 hsa-mir-6857 hsa-mir-6858
hsa-mir-6859-1 hsa-mir-6859-3 hsa-mir-6859-4 hsa-mir-6860 hsa-mir-6861 hsa-mir-6862-1 hsa-mir-6862-2 hsa-mir-6863 hsa-mir-6864 hsa-mir-6865 hsa-mir-6866 hsa-mir-6867 hsa-mir-6868 hsa-mir-6869 hsa-mir-6870 hsa-mir-6871 hsa-mir-6872 hsa-mir-6873 hsa-mir-6874 hsa-mir-6875 hsa-mir-6876 hsa-mir-6877 hsa-mir-6878 hsa-mir-6879 hsa-mir-6880
hsa-mir-6881 hsa-mir-6882 hsa-mir-6883 hsa-mir-6884 hsa-mir-6885 hsa-mir-6886 hsa-mir-6887 hsa-mir-6888 hsa-mir-6889 hsa-mir-6890 hsa-mir-6891 hsa-mir-6892 hsa-mir-6893 hsa-mir-6894 hsa-mir-6895 hsa-mir-7-1 hsa-mir-7-2 hsa-mir-7-3 hsa-mir-708 hsa-mir-7106 hsa-mir-7107 hsa-mir-7108 hsa-mir-7109 hsa-mir-711 hsa-mir-7110
hsa-mir-7111 hsa-mir-7112 hsa-mir-7113 hsa-mir-7114 hsa-mir-7150 hsa-mir-7151 hsa-mir-7152 hsa-mir-7153 hsa-mir-7154 hsa-mir-7155 hsa-mir-7156 hsa-mir-7157 hsa-mir-7158 hsa-mir-7159 hsa-mir-7160 hsa-mir-7161 hsa-mir-7162 hsa-mir-718 hsa-mir-744 hsa-mir-759 hsa-mir-760 hsa-mir-761 hsa-mir-762 hsa-mir-764 hsa-mir-765
hsa-mir-766 hsa-mir-767 hsa-mir-769 hsa-mir-770 hsa-mir-7703 hsa-mir-7704 hsa-mir-7705 hsa-mir-7706 hsa-mir-7843 hsa-mir-7844 hsa-mir-7845 hsa-mir-7846 hsa-mir-7847 hsa-mir-7848 hsa-mir-7849 hsa-mir-7850 hsa-mir-7851 hsa-mir-7853 hsa-mir-7854 hsa-mir-7855 hsa-mir-7856 hsa-mir-7973-1 hsa-mir-7973-2 hsa-mir-7974 hsa-mir-7976
hsa-mir-7977 hsa-mir-7978 hsa-mir-8052 hsa-mir-8055 hsa-mir-8057 hsa-mir-8058 hsa-mir-8059 hsa-mir-8062 hsa-mir-8063 hsa-mir-8064 hsa-mir-8066 hsa-mir-8067 hsa-mir-8069-2 hsa-mir-8070 hsa-mir-8071-1 hsa-mir-8071-2 hsa-mir-8072 hsa-mir-8073 hsa-mir-8074 hsa-mir-8075 hsa-mir-8076 hsa-mir-8077 hsa-mir-8078 hsa-mir-8079 hsa-mir-8082
hsa-mir-8083 hsa-mir-8084 hsa-mir-8085 hsa-mir-8086 hsa-mir-8087 hsa-mir-8089 hsa-mir-8485 hsa-mir-873 hsa-mir-874 hsa-mir-876 hsa-mir-877 hsa-mir-885 hsa-mir-887 hsa-mir-889 hsa-mir-9-1 hsa-mir-9-2 hsa-mir-9-3 hsa-mir-921 hsa-mir-922 hsa-mir-924 hsa-mir-92a-1 hsa-mir-92a-2 hsa-mir-92b hsa-mir-93 hsa-mir-933
hsa-mir-934 hsa-mir-935 hsa-mir-936 hsa-mir-937 hsa-mir-938 hsa-mir-939 hsa-mir-940 hsa-mir-941-1 hsa-mir-941-2 hsa-mir-941-3 hsa-mir-941-4 hsa-mir-941-5 hsa-mir-942 hsa-mir-943 hsa-mir-944 hsa-mir-95 hsa-mir-9500 hsa-mir-96 hsa-mir-9718 hsa-mir-98 hsa-mir-9851 hsa-mir-9898 hsa-mir-9899 hsa-mir-9900 hsa-mir-9901
hsa-mir-9902-1 hsa-mir-9902-2 hsa-mir-9903 hsa-mir-9983 hsa-mir-9986 hsa-mir-99a hsa-mir-99b

microRNA set: Breast
